GO term: pseudophosphatase activity
Species: Homo sapiens
Database: Gene Ontology annotations
Description: Maintains the phosphorylation state of certain molecules by associating with them and preventing them from associating with active phosphatases, and thus inhibiting the enzyme activity without interacting with the enzyme. Often pertains to proteins belonging to dual-specificity phosphatase family but lacking critical active site residues.
Identifier: GO:0001691
Parent terms: is a phosphatase inhibitor activity
Aspect: molecular function
Evidence codes: IBA biological aspect of ancestor; IMP mutant phenotype

Genes annotated directly (2):
- STYX (serine/threonine/tyrosine interacting protein): enables, IMP PMID:28007894
- STYXL1 (serine/threonine/tyrosine interacting like 1): enables, IMP PMID:20180778; IMP PMID:23163895; IBA
